# L-ornithine catabolic process

Organism: Macaca mulatta
Source: Gene Ontology annotations
Aspect: biological process
Evidence codes: IEA electronic annotation

The chemical reactions and pathways resulting in the breakdown of L-ornithine.

Genes annotated directly (1):
- OTC (ornithine transcarbamylase): involved in, IEA

Identifier: GO:0006593
Synonyms: ornithine breakdown; ornithine catabolism; ornithine degradation
Parent terms: is a ornithine metabolic process; is a amino acid catabolic process; is a non-proteinogenic amino acid catabolic process
